Gene set: PC(22:2(13Z,16Z)/24:1(15Z))
Species: Homo sapiens
Database: Harmonizome dataset HMDB Metabolites of Enzymes
Link: http://www.hmdb.ca/metabolites/HMDB08618
Set type: metabolite
Association: protein-metabolite associations by manual literature curation
Measurement: association by literature curation

Genes (77):
ABCB4, APOA5, ARFGAP1, ATP10A, ATP10B, ATP10D, ATP11A, ATP11B, ATP11C, ATP8A1, ATP8A2, ATP8B1, ATP8B2, ATP8B3, ATP8B4, ATP9A, BDH1, CEPT1, CHKA, CHPT1, CLC, LCAT, LPCAT1, LPCAT2, LPCAT3,
LRAT, LYPLA1, LYPLA2, MOGAT2, PCTP, PCYT1A, PCYT1B, PEBP1, PEBP4, PEMT, PITPNA, PITPNB, PITPNM1, PITPNM2, PITPNM3, PLA2G10, PLA2G12A, PLA2G12B, PLA2G15, PLA2G1B, PLA2G2A, PLA2G2C, PLA2G2D, PLA2G2E, PLA2G2F,
PLA2G3, PLA2G4A, PLA2G4B, PLA2G4C, PLA2G4D, PLA2G4E, PLA2G4F, PLA2G5, PLA2G6, PLB1, PLCD3, PLD1, PLD2, PLD3, PLD4, PLD6, PLSCR1, PLSCR2, PLSCR3, PLSCR4, PLSCR5, PLTP, PNPLA6, PTDSS1, SCGB1A1,
SGMS1, SGMS2
